Organism: Homo sapiens
Source: Harmonizome dataset GO Molecular Function Annotations 2023
Set type: molecular function
Association: gene-molecular function associations from curated gene annotations
Measurement: association by literature curation

Genes (116):
ADCY8, AKAP11, AKAP5, AMBRA1, ANAPC4, ANAPC5, ANAPC7, ANK1, ANKLE2, AP3B1, ARPP19, ATP2B4, BOD1, CD22, CD33, CDC27, CDH5, CDKN1B, CEACAM1, CLEC12B, CTNNB1, CTTNBP2NL, DAB2IP, DLG4, DYNLT4,
EGFR, EIF2AK3, ENSA, FBXL2, FCRL2, FCRL3, FCRL6, FLT4, FOXO1, GNA12, GRIN3A, GTF2F1, HSP90B1, IGBP1, IGBP1C, IKBKE, IQGAP1, ITGA1, JAK1, JAK3, JUP, KCNN4, KCNQ1, KIF3A, KIFAP3,
LCK, LGALS3, LILRB1, LILRB2, LILRB4, MAP2K7, MAP3K5, MAPK14, MAPK8, MAPT, MASTL, MET, MFHAS1, MTMR3, MTMR4, MTMR9, MVP, MYO16, MYOZ2, NEK2, PDLIM4, PHACTR4, PIK3R1, PIK3R2, PPME1,
PPP1R11, PPP1R15A, PPP1R3A, PPP1R3B, PPP1R3C, PPP1R3D, PPP1R3E, PPP1R3F, PPP1R3G, PPP1R9B, PPP3CB, PTK2, PTPA, PTPRT, PXN, RACK1, ROS1, RPA2, SH3RF2, SHOC2, SIRPA, SKAP1, SLC9A1, SMG5, SMG7,
SNX3, SOD1, SPHK1, STAT3, STAT6, STRN, STRN3, STRN4, STX17, STYXL1, TBK1, TP53, TRAF2, TRAF3, VCP, VRK3

Set: protein phosphatase binding
Interacting selectively and non-covalently with any protein phosphatase. (Gene Ontology, GO_0019903)
Link: http://amigo.geneontology.org/amigo/term/GO:0019903
